TP 003
Homo sapiens, Probes & Drugs

Targets (4):
- GABRA2 (gamma-aminobutyric acid type A receptor subunit alpha2): antagonist
- GABRA3 (gamma-aminobutyric acid type A receptor subunit alpha3): partial agonist
- GABRA1 (gamma-aminobutyric acid type A receptor subunit alpha1): antagonist
- GABRA5 (gamma-aminobutyric acid type A receptor subunit alpha5): antagonist
